MP_INCREASED_CIRCULATING_ALDOSTERONE_LEVEL
Mus musculus, MSigDB 2026.2.Mm, Mammalian Phenotype Ontology

increased in the blood concentration of the hormone that is secreted by the adrenal cortex and regulates sodium conservation and potassium secretion in the distal renal tubule

Exact source: MP:0002666

Members (26):
- Npr1 (natriuretic peptide receptor 1)
- Vav3 (vav guanine nucleotide exchange factor 3)
- Cldn7 (claudin 7)
- Vav2 (vav guanine nucleotide exchange factor 2)
- Scnn1b (sodium channel, nonvoltage-gated 1 beta)
- Kcne3 (potassium voltage-gated channel, Isk-related subfamily, gene 3)
- Stk39 (serine/threonine kinase 39)
- Slc4a4 (solute carrier family 4 (anion exchanger), member 4)
- Sgk1 (serum/glucocorticoid regulated kinase 1)
- Kcnk3 (potassium channel, subfamily K, member 3)
- Ren1 (renin 1 structural)
- Bsnd (barttin CLCNK type accessory beta subunit)
- Pcmt1 (protein-L-isoaspartate (D-aspartate) O-methyltransferase 1)
- Samd1 (sterile alpha motif domain containing 1)
- Kcne1 (potassium voltage-gated channel, Isk-related subfamily, member 1)
- Nr3c1 (nuclear receptor subfamily 3, group C, member 1)
- Strn (striatin, calmodulin binding protein)
- Clcn2 (chloride channel, voltage-sensitive 2)
- Tgfb1 (transforming growth factor, beta 1)
- Nedd4l (neural precursor cell expressed, developmentally down-regulated gene 4-like)
- Nr3c2 (nuclear receptor subfamily 3, group C, member 2)
- Dkk3 (dickkopf WNT signaling pathway inhibitor 3)
- Slc9a3 (solute carrier family 9 (sodium/hydrogen exchanger), member 3)
- Klhl3 (kelch-like 3)
- Slc26a3 (solute carrier family 26, member 3)
- Cul3 (cullin 3)
